# Wogonoside

Organism: Homo sapiens
Source: Probes & Drugs

Targets (5):
- ALDH1A1 (aldehyde dehydrogenase 1 family member A1): biochemical pActivity 4.4
- TDP1 (tyrosyl-DNA phosphodiesterase 1): biochemical pActivity 4.3
- KDM4E (lysine demethylase 4E): biochemical pActivity 4.4
- FFP: biochemical pActivity 4.4
- HPGD (15-hydroxyprostaglandin dehydrogenase): biochemical pActivity 4.75
